# UUGGCAA

Organism: Mus musculus
Source: miEAA, miRBase Seed family mature

microRNAs (1):
mmu-miR-182-5p
